Relations of Homo sapiens SF3A3 in MSigDB transcription factor motif sets, through Pathway Commons

SF3A3 has its expression controlled by ELK1.